PMC8435799-Data Sheet 2.xlsx-Sheet1-Table S2 Related To Figure5 Interacting Proteins Of CLK1 Used For Figure 5A CLK1
Homo sapiens, Enrichr library Rummagene kinases

Study: PMC8435799
Set type: gene sets mined from supplementary tables of open-access papers
Resource: https://rummagene.com/

Genes (242):
ACTB ACTL6A AGO2 AHCY ANKS1B APOE ARID1A ATP5F1A ATXN2 ATXN2L BAG4 BCLAF1 CAD CAPRIN1 CASP7 CBLN1 CCT4 CCT5 CCT7 CDC5L CLTA CLTB CLTC DARS1 DAZAP1
DDX1 DDX17 DDX21 DDX5 DDX6 DHX15 DHX30 DHX36 DHX9 DNAJC10 DPF2 DSG1 DSG4 DSP EEF1D EEF2 EIF3E EIF3G ELAVL1 EMD EPRS1 ERH EWSR1 EXOSC3 FAM120A
FASN FLNA FMR1 FN1 FUBP3 FUS G3BP1 G3BP2 GAPDH H1-0 H1-10 HNRNPA0 HNRNPA2B1 HNRNPA3 HNRNPAB HNRNPD HNRNPDL HNRNPF HNRNPH1 HNRNPH2 HNRNPH3 HNRNPK HNRNPL HNRNPM HNRNPU
HNRNPUL1 HSP90AA1 HSP90AA4P HSP90AB1 HSP90AB3P HSPA4 HSPA5 HSPA8 HSPA9 HSPD1 IGF2BP1 IGF2BP2 IGF2BP3 ILF2 ILF3 JUP KHDRBS1 KHSRP KPRP LARP1 LARP4B LDHA LGALS3BP LRRC10B LSM12
MATR3 MCRIP2 MED15 MED31 MOV10 NCOA3 NONO NPM1 NPM3 NUCLEOLIN NUFIP2 PABPC4 PABPN1 PAICS PCBP1 PCMT1 PGAM5 PHB1 PHB2 PKM PRDX1 PRDX2 PRPF19 PSMC5 RACK1
RAN RBM14 RBM14-RBM4 RCBTB1 RPA1 RPL10A RPL11 RPL12 RPL13 RPL14 RPL15 RPL17 RPL18 RPL18A RPL22 RPL23 RPL23A RPL24 RPL27 RPL27A RPL28 RPL29 RPL3 RPL30 RPL31
RPL34 RPL35A RPL36 RPL38 RPL4 RPL6 RPL7 RPL7A RPL8 RPLP2 RPS11 RPS12 RPS13 RPS14 RPS15 RPS15A RPS16 RPS17 RPS18 RPS19 RPS2 RPS24 RPS25 RPS28 RPS3
RPS3A RPS5 RPS6 RPS7 RPS8 RPS9 RPSA RPSA2 RRBP1 RTCB RTRAF SEC23A SEC24B SEC24C SERBP1 SFPQ SHROOM3 SLC25A11 SMARCA4 SMARCB1 SMARCE1 SNRNP70 SNRPA SNRPB2 SNRPC
SNRPD2 SNRPD3 SNRPE SNRPF SPTAN1 SRP14 SRRM2 SRRT SRSF1 SRSF7 SSB STAU1 SYNCRIP TAF15 TARS2 TCOF1 TFG TGM2 THRAP3 TIA1 TNRC6A TNRC6B TNRC6C TRIM11 TRIM21
TSFM TSLIG3A TSLIG3B TUFM UPF1 VCP VIM WDR5 XRCC5 XRCC6 XRN2 YBX1 YBX3 YTHDF2 YWHAE YWHAQ ZC3HAV1
